Organism: Homo sapiens
Source: Human Phenotype Ontology gene annotations

Genes with this phenotype in their diseases (2):
- SMCHD1 (structural maintenance of chromosomes flexible hinge domain containing 1): arhinia, choanal atresia, and microphthalmia (OMIM:603457, 1/40)
- EFTUD2 (elongation factor Tu GTP binding domain containing 2): Mandibulofacial dysostosis-microcephaly syndrome (ORPHA:79113, very frequent)

Phenotype: Absent tragus
Lack of convexity or prominence of the contour of the ridge between the bottom of the incisura and the confluence of the ascending helix and crus helix.
Identifier: HP:0011268
Parent terms: is a Aplasia/Hypoplasia of the tragus
